Supratentorial Neoplasms
Homo sapiens, DisGeNET, all sources

UMLS: C0038874
Class: Neoplastic Process

Score 0.3 or more (1):
PMS2

Score 0.1 to 0.3 (2):
- RELA (RELA proto-oncogene, NF-kB subunit)
- ZFTA (zinc finger translocation associated)

Score below 0.1, mostly text-mined (9):
- BRAF (B-Raf proto-oncogene, serine/threonine kinase)
- CDKN2A (cyclin dependent kinase inhibitor 2A)
- CDKN2B (cyclin dependent kinase inhibitor 2B)
- GFAP (glial fibrillary acidic protein)
- IDH1 (isocitrate dehydrogenase (NADP(+)) 1)
- PDGFRA (platelet derived growth factor receptor alpha)
- TP53 (tumor protein p53)
- VIM (vimentin)
- MAMLD1 (mastermind like domain containing 1)
